GO term: cerebellar granule cell precursor tangential migration
Species: Macaca mulatta
Database: Gene Ontology annotations
Description: The early migration of granule cell precursors in which cells move orthogonal to the direction of radial migration and ultimately cover the superficial zone of the cerebellar primordium.
Identifier: GO:0021935
Parent terms: is a hindbrain tangential cell migration
Aspect: biological process
Evidence codes: IEA electronic annotation

Genes annotated directly (1):
- TTBK2 (tau tubulin kinase 2): involved in, IEA
